Organism: Homo sapiens
Source: DisGeNET, all sources
Class: Finding

Score 0.1 to 0.3 (8):
- GDNF (glial cell derived neurotrophic factor)
- MAX (MYC associated transcriptional regulator X)
- RET (ret proto-oncogene)
- SDHB (succinate dehydrogenase complex iron sulfur subunit B)
- SDHD (succinate dehydrogenase complex subunit D)
- VHL (von Hippel-Lindau tumor suppressor)
- KIF1B (kinesin family member 1B)
- TMEM127 (transmembrane protein 127)

Disease: Episodic hypertension
UMLS: C1857175
